Peptidase M12B
Homo sapiens, Enrichr library Pfam InterPro Domains

Set type: genes whose proteins contain a domain or belong to a family
Resource: ftp://ftp.ebi.ac.uk/pub/databases/interpro/

Genes (35):
- ADAM10 (ADAM metallopeptidase domain 10)
- ADAM11 (ADAM metallopeptidase domain 11)
- ADAM12 (ADAM metallopeptidase domain 12)
- ADAM15 (ADAM metallopeptidase domain 15)
- ADAM17 (ADAM metallopeptidase domain 17)
- ADAM18 (ADAM metallopeptidase domain 18)
- ADAM19 (ADAM metallopeptidase domain 19)
- ADAM2 (ADAM metallopeptidase domain 2)
- ADAM21 (ADAM metallopeptidase domain 21)
- ADAM22 (ADAM metallopeptidase domain 22)
- ADAM23 (ADAM metallopeptidase domain 23)
- ADAM28 (ADAM metallopeptidase domain 28)
- ADAM29 (ADAM metallopeptidase domain 29)
- ADAM30 (ADAM metallopeptidase domain 30)
- ADAM32 (ADAM metallopeptidase domain 32)
- ADAM33 (ADAM metallopeptidase domain 33)
- ADAM7 (ADAM metallopeptidase domain 7)
- ADAM8 (ADAM metallopeptidase domain 8)
- ADAM9 (ADAM metallopeptidase domain 9)
- ADAMDEC1 (ADAM like decysin 1)
- ADAMTS1 (ADAM metallopeptidase with thrombospondin type 1 motif 1)
- ADAMTS10 (ADAM metallopeptidase with thrombospondin type 1 motif 10)
- ADAMTS12 (ADAM metallopeptidase with thrombospondin type 1 motif 12)
- ADAMTS14 (ADAM metallopeptidase with thrombospondin type 1 motif 14)
- ADAMTS15 (ADAM metallopeptidase with thrombospondin type 1 motif 15)
- ADAMTS17 (ADAM metallopeptidase with thrombospondin type 1 motif 17)
- ADAMTS18 (ADAM metallopeptidase with thrombospondin type 1 motif 18)
- ADAMTS19 (ADAM metallopeptidase with thrombospondin type 1 motif 19)
- ADAMTS2 (ADAM metallopeptidase with thrombospondin type 1 motif 2)
- ADAMTS20 (ADAM metallopeptidase with thrombospondin type 1 motif 20)
- ADAMTS3 (ADAM metallopeptidase with thrombospondin type 1 motif 3)
- ADAMTS4 (ADAM metallopeptidase with thrombospondin type 1 motif 4)
- ADAMTS7 (ADAM metallopeptidase with thrombospondin type 1 motif 7)
- ADAMTS9 (ADAM metallopeptidase with thrombospondin type 1 motif 9)
- IPR001590
